Disease: holoprosencephaly
Species: Caenorhabditis elegans
Database: Alliance of Genome Resources disease annotations
Description: A congenital nervous system abnormality characterized by failed or incomplete separation of the forebrain early in gestation; it is accompanied by a spectrum of characteristic craniofacial anomalies.
Identifier: DOID:4621
Synonyms: alobar holoprosencephalies; alobar holoprosencephaly; arhinencephalies; Arhinencephaly; DeMyer sequence; Holoprosencephalies
Parent terms: is a chromosomal disease; is a syndrome; is a congenital nervous system abnormality; is a Agenesis of Corpus Callosum; is a Multiple Abnormalities; is a Craniofacial Abnormalities
Child terms with annotated genes: agnathia-otocephaly complex (1); chromosome 1q41-q42 deletion syndrome (1); Holoprosencephaly 13, X-linked (1); holoprosencephaly 12 (1); holoprosencephaly 2 (1); holoprosencephaly 9 (2); holoprosencephaly 3 (6); holoprosencephaly 7 (2); holoprosencephaly 5 (1)
Evidence codes: IEA electronic annotation; IMP mutant phenotype

Associated genes (12):
- ceh-32 (Homeobox protein ceh-32): implicated via orthology, IEA based on SIX3 (Hsa)
- pgap-1 (GPI inositol-deacylase): implicated via orthology, IEA based on Pgap1 (Mmu)
- pign-1 (GPI ethanolamine phosphate transferase 1): implicated via orthology, IEA based on Pign (Mmu)
- ptc-1 (Protein patched homolog 1;SSD domain-containing protein): implicated via orthology, IEA based on PTCH1 (Hsa)
- ptc-3 (Protein patched homolog 3): implicated via orthology, IEA based on PTCH1 (Hsa)
- R05G6.4 (Nitric oxide synthase-interacting protein homolog): implicated via orthology, IEA based on Nosip (Mmu)
- ref-2 (Zinc finger transcription factor ref-2): implicated via orthology, IEA based on ZIC2 (Hsa) | implicated, IMP (mu218) PMID:12091304; IMP (ot762) PMID:32550516
- wrt-1 (Warthog protein 1 N-product): implicated via orthology, IEA based on SHH (Hsa)
- wrt-4 (Warthog protein 4 N-product): implicated via orthology, IEA based on SHH (Hsa)
- wrt-6 (Warthog protein 6 N-product): implicated via orthology, IEA based on SHH (Hsa)
- wrt-7 (Warthog protein 1): implicated via orthology, IEA based on SHH (Hsa)
- wrt-8 (Warthog protein 8 N-product): implicated via orthology, IEA based on SHH (Hsa)

Further genes annotated to more specific terms (7):
ape-1 hog-1 let-711 scc-3 tra-1 trpp-10 ztf-14
